Organism: Bos taurus
Source: Gene Ontology annotations
Aspect: molecular function
Evidence codes: IEA electronic annotation

Genes annotated directly (1):
- BRD3 (bromodomain containing 3): enables, IEA

GO term: histone H3K9cr reader activity
A histone reader that recognizes a histone H3 crotonylated at lysine 9.
Identifier: GO:0140019
Parent terms: is a histone H3 reader activity
